LINC01465 (Homo sapiens): relations recorded in MSigDB transcription factor motif sets

LINC01465 has its expression controlled by FOXO4; HAND1; LEF1; SRY.